GO term: folic acid catabolic process
Species: Xenopus tropicalis
Database: Gene Ontology annotations
Description: The chemical reactions and pathways resulting in the breakdown of folic acid, pteroylglutamic acid.
Identifier: GO:0046657
Synonyms: folate catabolic process; folate catabolism; folic acid breakdown; folic acid catabolism; folic acid degradation; vitamin B9 catabolic process
Parent terms: is a folic acid-containing compound catabolic process; is a water-soluble vitamin catabolic process; is a dicarboxylic acid catabolic process; is a folic acid metabolic process
Aspect: biological process
Evidence codes: IBA biological aspect of ancestor

Shown not to apply (1):
- pm20d2 (peptidase M20 domain containing 2): involved in, IBA
